maintenance of gastrointestinal epithelium
Xenopus tropicalis, Gene Ontology annotations

Protection of epithelial surfaces of the gastrointestinal tract from proteolytic and caustic digestive agents.

Identifier: GO:0030277
Parent terms: is a epithelial structure maintenance; is a digestive system process
Aspect: biological process
Evidence codes: IBA biological aspect of ancestor

Genes annotated directly: involved in, IBA (8):
- cracd (capping protein inhibiting regulator of actin dynamics)
- muc4.2 (mucin 4 gene 2)
- tff3.3 (trefoil factor 3, gene 3)
- tff3.5 (trefoil factor 3, gene 5)
- tff3.6 (trefoil factor 3, gene 6)
- tff3.7 (trefoil factor 3, gene 7)
- tff3.8 (trefoil factor 3 gene 8)
- vsig1 (V-set and immunoglobulin domain containing 1)
